Organism: Homo sapiens
Source: Orphanet rare diseases and associated genes

Associated genes (1):
- TEK (TEK receptor tyrosine kinase): disease-causing somatic mutation(s), PMID:27519652

Disease: Blue rubber bleb nevus syndrome
A rare vascular malformation disorder with cutaneous and visceral lesions frequently associated with serious, potentially fatal bleeding and anemia.
Identifier: ORPHA:1059
Parent terms: is a Multifocal peripheral venous malformation; is a Genetic skin vascular disorder; is a Inherited cancer-predisposing syndrome; is a Rare genetic venous malformation; is a Skin vascular disease
